hsa-miR-520f-3p
Homo sapiens, ENCORI (starBase), predicted sites supported by Argonaute CLIP-seq

Targets (1510):
FADD, PPDPF, TMED5, PSD3, RBFOX1, ARHGEF3, WEE1, CDKN2A, TRIB1, HK2, TRPS1, TET1, TRIM23, ZNF12, SLC25A40, SYDE1, SERINC3, HOXD8, COQ10B, UQCC6, ATP8A1, DERL2, PNRC2, LIFR, SRCIN1,
DNM1L, ZNF516, ZNF623, MAP3K2, MYO19, CIT, CDC50A, SETD2, SLC17A5, RNF6, KMT2E, MAN1A1, KCNB1, COX20, CDKN1B, ASB13, CCNJ, BMP2K, BPNT2, ARHGAP35, CYP26B1, ENSA, LIMA1, CDH2, METTL4,
IGDCC3, EXPH5, SEH1L, CBX2, EPC1, NAV1, REV1, EPDR1, E2F1, GPN2, MAP3K14, ACTR1B, TMEM43, CRK, COCH, AP5S1, FLT1, VPS53, AC105052.3, DDX18, PPTC7, KIF3B, SNW1, IRF4, TGFBR2,
PPARA, HMG20B, ZNF618, EIF4G3, ZIC5, ATXN3, PPP1R15B, RAB6A, UNKL, ABCA1, POC1B-GALNT4, NIN, CD200, DIS3, NPC2, SLC6A15, SSH1, KIF14, GINM1, FAM53C, TAOK2, IGF2BP1, TMEM87B, KCNJ8, AP3M1,
TCTA, RFX3, GXYLT1, LYSMD3, MINK1, SVIL, PBK, RNF149, CORO1C, ZNF148, AP001273.2, SNX8, CDKN2B, TLE4, AC107871.1, GOLGB1, CFL2, SGTB, RNF145, OTUD3, PLPP3, INTS6, AGO1, MSANTD4, MAPKAPK2,
NOL7, THAP2, FAM219B, ZBTB20, FGFR1, INSIG2, ANKMY2, CNOT9, SESN2, ZNRF3, MYSM1, HEG1, SUCO, PDCD4, COQ7, NAP1L1, ARL13B, UBQLN4, CENPO, CACUL1, FOXJ2, ZFP36L1, SGK2, ASPH, SLC25A44,
TATDN3, RPS6KC1, ALCAM, DYRK2, LMBR1, MFAP3, CXXC5, UBE2B, RAP2A, MCL1, MTUS1, UNC5D, EIF4B, ZNF529, IL6ST, SMYD5, MAP2K4, GRHL2, RSRC2, HSPB6, CAPZA1, ITSN1, ESYT2, LGALS8, ATRNL1,
AL162417.1, PNPLA3, SNX3, SOS1, XRCC2, CLSTN1, THRB, VMA21, TTC8, CREB1, WASL, SGCB, MGAT4A, ARNT2, GOLM2, CAPN7, FNIP1, SLC16A6, SEMA3C, MDFIC, DCAF10, HAS3, LUC7L2, MOSPD2, ATP13A3,
ANKRD50, TNRC6A, MKNK2, RSF1, ASF1A, RAB11FIP1, PERP, ZBTB7A, SLC35F5, PRKAB2, DPY19L1, GSE1, TSEN2, PIAS2, SEPTIN10, MTERF4, PLXNA1, LPXN, USP40, TWSG1, ARPC1B, NSMF, FBH1, PKDCC, HIGD1A,
PPP3CA, AP2B1, PKIA, ALDH5A1, DNAJB1, H2AZ2, SLC5A3, ZKSCAN1, CENPF, KDM4A, SLC37A3, PACC1, CAPRIN2, ITPR3, AHRR, NCR3LG1, MRPL19, RAVER1, CPOX, BNIP3L, CDK2AP2, RBPJ, SLC25A37, PLAU, ELK4,
PTPN4, TMEM9B, PPP1CB, LZTS3, GOSR1, SLC44A2, CHURC1, PRSS23, ARHGEF17, BEND7, SLC35E1, GNAS, PTDSS1, GLUL, SLC25A36, CSDE1, UBE2G1, YIPF4, AL603832.3, DCTD, NCOA7, CAMTA1, RAB11FIP5, SYNE2, TFAP4,
LYSMD1, MBOAT2, EPS8, DST, CPNE1, IPO5, ABHD13, LETMD1, WNT5A, TMEM165, SATB1, WIPF2, CSNK1D, ABL2, MME, NES, KCTD16, VMA12, EEF2K, IMPA1, METAP1, LPAR1, CMIP, RSBN1L, THY1,
ADCY6, TBC1D20, JPT1, TARDBP, SYNJ2BP, SIKE1, SERBP1, OTX1, TMEM260, SQSTM1, PIP4K2A, RP2, RAD18, SGSM2, GDAP1, MEF2C, EZR, HIP1, HIPK3, SNRK, RRAGD, RAB31, GALNT3, MTAP, MBNL1,
KLHL21, ARHGEF18, PPM1L, POPDC2, KPNA5, SPTBN1, SRPRB, SS18L1, RSBN1, TMEM267, SLC35D1, PAQR5, UHMK1, STK40, NCBP2, CALCOCO2, LPL, USP6NL, COX7B, ST3GAL4, AC093884.1, ZNF365, GALNT4, CMPK1, SUZ12,
KIRREL1, MFAP3L, AL135905.2, SS18, PFKP, TMTC3, PHACTR4, CROT, SMIM12, ZZZ3, ZHX1, PPP1R26, SAE1, PPM1A, NCOA3, AZIN1, LEFTY2, REV3L, PIGN, ADRB1, CTSB, ATF6, SCARB1, KLHL2, TRIM25,
RNF180, ZNF468, SNX11, KLF13, MRI1, ADORA2B, MLXIP, PLLP, FEZ2, CYBRD1, KPNB1, LCOR, PKD1, GCLM, YME1L1, SIRT1, FGD4, HK1, SLC16A9, CRKL, ZNF621, PLAGL2, MRAS, SLC9A6, SLC7A14,
ACTG1, HIPK1, KDELR2, HMGB1, ZNF714, ZNF624, NXPE3, RAB11FIP4, SC5D, PTPN21, NBL1, RABGAP1, MKRN2, LONP2, ACVR2B, TBCEL, SYVN1, SLC50A1, UBE2D3, C6orf89, SLC39A13, UQCC4, CHMP3, KIF2C, RDX,
DDX3X, FAM222B, PCDH10, CAP1, TSPAN13, HDLBP, CCND2, RELA, FIGN, MCM3, GPATCH8, NUDT11, IER5, CHMP4C, PTGS2, NAA50, LIMD1, CRIM1, KLF10, FRS2, MPRIP, RGL1, PPME1, LDOC1, WDR37,
SSH2, CUX1, RBM38, PDK3, ARFGAP1, BTG1, JUN, WDR26, LPGAT1, CDC23, ENAH, SMARCC2, SEC11A, ERMN, CYP2U1, GTPBP2, GPX8, NNAT, CIPC, TMEM123, DUS4L-BCAP29, OLFM3, PALLD, ZNF326, MIEF1,
ASB1, IFNAR1, IGF2, MAPRE3, JCAD, NSD1, SH3GLB1, DBNL, OAZ2, TIMM17A, NECAP1, DENND5B, ACBD5, RREB1, MITF, AC068831.6, ZNF597, REEP3, MANEAL, RPL17-C18orf32, EFNA3, NHLRC2, TMPPE, LYPD6, MYO6,
TTL, EFNA1, MED17, OCRL, ORAI1, CLIC4, ACAP2, CALML4, GOLGA1, SLK, CD164, CCDC47, PRDM2, MFHAS1, ZFP91, SLC25A39, BAZ1A, CEP350, WDFY2, ZNF827, AAK1, CDC42EP3, TLN1, PTPDC1, PTK2,
SPTLC1, ZC3H7B, ITGB8, SLC25A23, MLLT10, KLF3, CNOT7, HEATR5A, PKN2, ID4, ZNF473, CBR1, TMT1A, PIP4K2B, MBNL2, DYNLT3, CAMSAP1, ZBTB33, MRPL24, CPEB4, RND3, VPS26A, ADO, POLK, SSX2IP,
ATG12, COX19, NF2, DLL4, TMEM183A, CALR, SLC1A4, USP25, IGF2BP3, CDH5, PTCH1, AKT1, APPL2, VEZF1, AREL1, EEIG2, RAD23B, ZNF532, CAVIN3, ARID5B, AC132217.2, EHD4, DMTF1, ARFGAP2, SUSD6,
XPR1, NOVA1, XPNPEP3, KDM2A, ARID4B, PSEN1, ARF1, ZNF496, METTL16, TMCC1, SNTB2, WFS1, ZCCHC14, NTN4, ULK3, ARPC4, TTYH3, PHLPP2, ZNF320, JAG2, RPL13A, AGFG2, SON, AHNAK, RAB14,
TOM1L2, GID8, EDC4, VAMP3, GALK2, IRF9, SLC46A3, MED13, MACROH2A1, IKBIP, MXI1, SCOC, INTS14, H3-3B, SOCS3, EDA2R, SLC7A6, IFNLR1, MRPL17, COL4A2, POGK, TMEM181, ACSL4, UBE2G2, KIAA0513,
NLGN2, ZDHHC24, MRTFB, PRKACB, BCL2, NR2F2, ITGA3, SPRYD3, DCAF7, LAMB2, NSD2, RNF157, CAV1, GNS, FAM217B, DLG3, MDM4, MIGA1, HOOK3, TMEM47, TMEM50B, MED12L, CHAF1A, STX17, TLCD3A,
ADIPOR2, ARFGEF3, NUP62, LRIG1, LDLR, POLR3G, KIF5B, MON2, B4GALT5, PDHX, FMR1, CSGALNACT2, CMTM4, UBE2J1, RPS6KA2, BRMS1L, TXLNA, CRTC2, LRP12, CLDN1, FBXO31, PRKAA1, RETREG3, PPP2CA, TMEM64,
SNX9, IBA57, VPS50, PROSER3, SLC18B1, CBFB, CASZ1, TRAPPC14, LARP1, SLC2A4, WDFY1, RHOC, TUSC2, NEK2, PHC2, HECTD2, TRIM8, MAT2B, QSER1, STXBP1, EIF3J, SERINC1, ENTR1, ILF3, C3orf70,
ZFP36L2, CCDC93, PTAR1, USP47, UBL3, ASF1B, PAG1, SEC16A, ITPRIPL2, CCDC6, DCP1A, UBR3, PHF23, TTPAL, FGF2, SPTLC2, ERMP1, CERK, ZBTB6, ACER3, TXNRD1, CUL3, MAT2A, NR4A3, BSCL2,
TANC2, YWHAQ, ORMDL3, PTGFRN, PRRC1, CCND1, TEAD1, MPZL2, NUP58, DIDO1, DDOST, ETNK1, RGMB, ADAM9, C2CD2, TOB2, C9orf78, RNH1, NR2C1, SENP1, QKI, AP5B1, TET3, EPHA2, HERPUD1,
SPIN4, ARMC8, SLC75A1, ZCCHC24, MARCHF5, CREB3L2, PDXK, TMEM168, EPHA7, STRN, GLO1, ESYT1, GALNT16, CA2, UBE2L3, GK5, RICTOR, ANO6, PDPK1, CKAP4, ASAP1, OSTM1, ZNF562, RAN, MTARC1,
UACA, KBTBD6, BTBD2, SLAMF7, ZNF239, TSTD2, SRSF12, ABHD17B, COA5, AC073612.1, ITGB1, NECTIN1, MEX3C, SLC40A1, LRATD2, RELL1, ERBB3, HNRNPA2B1, AEN, ANKRD13C, CLOCK, RAI14, ARIH1, SSR3, ARFIP2,
WWC2, UNK, SHCBP1, TSC22D2, C9orf40, CASP2, PLIN4, ZFX, MAPK1, ATAD2, DHCR24, PDPR, ERGIC1, LASP1, FZD3, MRPS10, RSL1D1, GIPC2, SOCS5, MTMR3, RTKN2, SERP1, PTBP2, PEG10, GP2,
ZC3H11A, ARFIP1, FAM3C, AVL9, DDHD1, CADM2, ZNFX1, ASH1L, ANK2, CLN8, CAND1, BRWD1, HNRNPUL2, MED1, FNDC3A, UEVLD, MPZL1, NSUN3, SFT2D1, C1GALT1, DDIAS, FKTN, MARCHF8, SLC49A4, MID1IP1,
DUSP1, ARPIN, USP12, CBX3, C8orf34, MYLIP, ARPP19, NFATC3, KLHL15, ALDH3B2, TAOK1, MAP3K20, ZNF800, MYO9A, TUBG1, FAM117A, SFXN1, MCC, PFAS, PAQR3, NDUFS1, SLC46A1, QNG1, ZFHX3, SPRING1,
TNRC6B, IRF2BP1, KIF1A, YRDC, TLL1, PACSIN2, FYCO1, UBTD2, FRMD4B, AKAP5, RBFOX2, NFYA, GDE1, RAB23, AEBP2, DDX54, SLC7A5, ADD1, GCNT3, SH3BP5L, MTMR6, IGSF3, LRFN1, LAMA4, RCC1,
USP8, HMG20A, MKLN1, HACD3, EFEMP1, THEM6, CNR1, RAB3D, RAPGEF2, GATD1, MTHFD2, BTF3L4, ASAP2, PPP2R5E, GABPB1, KLHDC10, PRUNE1, MAP1B, TNFRSF19, SLC7A11, SYNJ2, KIF3C, RASAL2, OTUD7B, ZDHHC16,
GFOD1, ACADVL, LMNB1, CXCL8, C1QTNF6, ZBED6, INPP5F, MAFG, RFX7, DNAJA2, EPAS1, FOXP1, CANT1, SF3A1, SLC4A7, ZBTB47, RPS6KA3, CERS6, TRAM2, LIF, ZBTB5, TBC1D2, SAT2, TMOD2, ZNF275,
IRF1, SAMD12, IRF2BP2, BIRC3, SEPTIN2, CYB561D1, FEM1C, ALG10B, OTULIN, PRC1, GPATCH4, PLXNA2, PGP, DDX5, DTWD2, NR2C2, C6orf62, ZNF627, ZBTB4, PDXDC1, EP400, ZMYND11, BTN3A1, EMC1, FAAP24,
ZMYM2, PM20D2, RNMT, LRRC57, NFE2L3, ST8SIA3, ELAC2, SIK1, ZNF324, SURF4, IST1, GIGYF1, PSMD5, PPP3R1, SUPT20H, OXR1, SUMF2, FBXO10, PAFAH2, ZFYVE26, ZC3H12C, APP, ELOVL6, UBE2Q1, ATL3,
THEM4, ATP6V1E1, WARS1, PPP4R1, PUDP, UBE2Q2, ZNF711, RPIA, TRIR, COL5A3, ATF5, EEIG1, ULK1, BMPR2, GHITM, AL365205.1, LRPPRC, TSPAN14, TGFBI, SLC10A7, IPO7, DAZAP2, ZDHHC3, ARL4C, NAA15,
C5orf24, PRPF4, PRPF40A, BAMBI, RCAN1, MYO18A, AKAP11, EXOC7, SDC1, CDK6, NIBAN2, ROCK1, RBBP7, PBX3, NSD3, YDJC, GASK1B, ZNF264, GMPR2, OSBPL8, RAB22A, YTHDF3, EIF2S1, YOD1, SELENOI,
ZNF367, RBM12B, MYL12B, SPRED1, MATCAP2, RTN4, E2F2, RGS4, PPP6C, TAF5L, CLIP4, DHX40, SLC2A1, CCSER2, ZBTB18, SLC2A3, RAP1A, SLC22A23, GTPBP4, SEC23A, GUCY1A1, SKA2, POLR3D, SEC13, SMAD9,
LARP4B, POU4F1, FKBP9, SUPT6H, JRK, SLAIN2, ADAMTS1, FZD6, NUAK1, RCAN2, EIF3M, SAMD10, ZNF180, PPARD, PPP1R13B, TMEM167A, ADARB1, NIPAL3, FAM234B, MRPS16, SLBP, PEPD, CD58, ATP8B1, NHSL3,
PURB, TNFRSF10B, MBNL3, ZNF443, SP1, MTDH, MTF1, RALGPS2, BCCIP, CCDC3, TNKS2, IPPK, ECT2, ARFGEF2, PRRG4, NPTXR, MBP, TMF1, INHBB, RAB40C, NCKAP1, CLCC1, TOMM6, MYCN, COX6A1,
SLC39A6, FKBP14, STK4, GNB4, KLC2, CBX5, IMP3, MEGF9, BCL2L11, DNAJC27, MAML2, CD46, CRCP, RABEP1, SNX25, PREPL, ROCK2, AC069544.1, PAPOLA, ITFG1, ARL5B, SH3BP2, EDC3, DGKB, TP53INP1,
GATAD2B, PIGM, GPR180, ZBTB26, UBXN1, TNFRSF10D, FITM2, CD99L2, ZNF462, AQP4, FAABTP, BCL7B, PRKCB, FBXO11, TFRC, GAS7, CCDC137, CMTR2, PI4K2A, RNF38, GALNT10, RETSAT, BLTP3A, UPK3BL2, UBE2W,
CUL1, METTL2A, POLR2J3, CD276, ATP6V1H, DUT, ZBTB34, ST3GAL2, MAPK7, FOXRED2, SMNDC1, JAM3, SOX5, BACH1, JMJD1C, PRRT3, REPIN1, LNPEP, FUT9, TIMP2, RIPK1, RNF217, PEAK1, BDKRB2, RAC1,
TNRC18, IP6K1, OTUD4, FZD5, PDCD1LG2, TXNIP, C18orf32, KLHL28, MAP3K7, C6orf120, WWTR1, PDCD6-AHRR, ARF6, TTC9, SGPL1, LATS2, ZKSCAN8, RAPGEF5, HNRNPUL2-BSCL2, SMAD3, DENND1B, DDX20, ATF2, GNB5, ZDHHC9,
ABCG1, IRX4, RPL37, FOXK2, SELENON, ZBTB43, IGF1R, USP3, CTDSPL, TMX1, UBE2E2, FAM120C, CTSS, ARL4A, CRAMP1, OBI1, NEDD4, TAGAP, VGLL3, KIF1B, SUDS3, DDX17, FHIP2A, PPA1, VKORC1L1,
ITPKB, CEP55, REEP5, ZNF587, HAUS8, CDS2, CELF2, RNF4, CD47, MTMR4, ZXDB, MLEC, ELAVL2, MEX3A, FGF1, DPP8, PICALM, SYT1, ATXN1, SIRPA, MBD2, IRF2, ARAP1, NBEA, PRRX1,
TIPARP, MFN2, USP22, GPR137C, NUFIP2, MKRN1, HP1BP3, PLEKHA3, TMEM25, MAP3K1, ATF7, CCSAP, ZDHHC20, EGFR, EFCAB14, KLHL12, CECR2, EZH1, FRMD4A, NAGPA, ERBIN, LRRC7, ZNF28, CLCN6, SOX9,
PLAG1, PKD2, VPS35, ZRANB1, PURA, CAPNS1, CDCA4, SLC33A1, IQSEC1, SNIP1, SUN1, KMT2A, EIF2AK1, DNASE2, FBXW11, C1RL, CHMP1B, POGLUT3, EREG, CD83, ZNF704, THBS1, PGAP1, E2F3, RTN3,
ARCN1, MFSD6, EIF1AD, ST3GAL1, LMBR1L, LAMC1, GPCPD1, AC011511.4, SPTSSB, PBRM1, NUP43, POFUT1, GSPT1, NADK, RPL13, HSPB8, MRE11, CENPN, USP31, TIMP3, APPBP2, PREB, KRT8, TWF1, PDRG1,
GLCE, DHCR7, KMT5B, NPM1, ENDOD1, STARD4, WDR82, ANKRD52, AKTIP, PITPNA, PAM, MSL1, UPK3BL1, ZNF217, ABI2, PXYLP1, USP24, DUSP2, CHST3, INO80D, AMPD2, RAB11A, BCAT2, CREBRF, SCARB2,
RALGDS, SAR1B, NFIA, VLDLR, PALS1, MIDEAS, RAB3B, YWHAZ, AP1S2, ZMIZ1, UBN2, WDR36, TMEM127, NFIB, PRDX6, SLC17A7, SLC30A7, TEX2, CD44, NAA40, MACIR, MANEA, PCDHAC1, RNF112, KAT6A,
TNRC6C, KDM1B, PALD1, CPD, USP46, DPYSL5, PFN2, DCUN1D1, ZNF236, GRK3, MRPS25, FBXO17, EDEM3, GDF11, RNASEL, NDRG1, CEBPZOS, RCAN3, MCCC2, BCL2L2, KDM5A, MTPN, POU2F1, ABLIM1, MMP2,
IPCEF1, ALKBH5, VANGL2, SUGP2, ZNF445, FAM168B, PFKFB3, SH3BGRL2, RAB2B, TOGARAM1, TANC1, ARL8B, IGHMBP2, KBTBD8, CDV3, SREK1, SCAF11, SULF2, TNFAIP1, GPR12, CTSA, ANKS1A, ATOSB, LIX1L, TRIP11,
CCP110, SRFBP1, DENND10, DNAJC9, ABHD2, DCTN4, HSPG2, NRP2, BFAR, GMFB, HPS5, CBLN2, JAK1, CAPRIN1, PPFIA1, FOXO3, GLE1, KMT2C, CHRNA2, UBE2N, POLE3, SYAP1, MXD1, SESN3, VEGFA,
ZNF799, AKIRIN1, PHC3, DCLRE1B, NBEAL2, STAT3, ZNF385A, PPM1F, CYB5R5, EPG5, ENG, PTP4A1, GALNT7, ARHGAP31, GATAD1, TRIM71, ESR1, HELZ2, IKZF2, SLC7A1, NT5C3A, SNX12, AP1S3, SH3BP5, MNT,
ZNF84, TMEM263, RIT1, GNPDA2, P2RX4, SIX4, TRIM3, CNOT6, RHOF, ZNF697
